Organism: Homo sapiens
Source: Rat Genome Database disease ontology annotations
Evidence codes: IAGP association of genotype and phenotype

Genes annotated directly (1):
- STAT2 (signal transducer and activator of transcription 2): IAGP from ClinVar; IAGP from OMIM; IAGP from ClinVar PMID:23391734; 3 more

Disease: immunodeficiency 44
A primary immunodeficiency disease characterized by increased susceptibility to viral infections and adverse multisystemic reaction to vaccination with apparent defects in mitochondrial fission and fusion that has material basis in homozygous or compound heterozygous mutation in the STAT2 gene on chromosome 12q13.3.
Identifier: DOID:0111975
Synonyms: IMD44; PRIMARY IMMUNODEFICIENCY WITH POST-MEASLES-MUMPS-RUBELLA VACCINE VIRAL INFECTION
Parent terms: is a autosomal recessive disease; is a primary immunodeficiency disease
